peeling skin syndrome 4
Rattus norvegicus, Rat Genome Database disease ontology annotations

A peeling skin syndrome that has material basis in homozygous mutation in the CSTA gene on chromosome 3q21.1.

Identifier: DOID:0070523
Synonyms: CSTA-RELATED CONDITION; exfoliative ichthyosis, autosomal recessive, IBS-like; exfoliative ichthyosis, autosomal recessive, ichthyosis bullosa of Siemens-like; ichthyosis bullosa of Siemens-like; PSS4
Parent terms: is a peeling skin syndrome
Evidence codes: ISO sequence orthology

Genes annotated directly (2):
- Csta (cystatin A): ISO from CTD; ISO from OMIM; ISO from ClinVar PMID:21944047
- Krt2 (keratin 2): ISO from ClinVar PMID:25741868
